fibrinogen binding
Candida albicans SC5314, Gene Ontology annotations

Binding to fibrinogen, a highly soluble hexameric glycoprotein complex that is found in blood plasma and is converted to fibrin by thrombin in the coagulation cascade.

Identifier: GO:0070051
Parent terms: is a protein-containing complex binding
Aspect: molecular function
Evidence codes: IDA direct assay

Genes annotated directly (1):
- PRA1 (Pra1p): enables, IDA PMID:1398933; IDA PMID:10943362
